Organism: Homo sapiens
Source: Probes & Drugs

Targets (5):
- PRKCG (protein kinase C gamma): biochemical pActivity 5.52
- GSK3B (glycogen synthase kinase 3 beta): inhibitor; biochemical pActivity 6.62
- CAMK1G (calcium/calmodulin dependent protein kinase IG): inhibitor; biochemical pActivity 6.04
- PRKCB (protein kinase C beta): biochemical pActivity 5.52
- GSK3A (glycogen synthase kinase 3 alpha): inhibitor; biochemical pActivity 6.83

Compound: RO0317494-000
